Organism: Danio rerio
Source: Alliance of Genome Resources disease annotations
Evidence codes: IEA electronic annotation

Associated genes (1):
- hps3 (HPS3 biogenesis of lysosomal organelles complex 2 subunit 1): implicated via orthology, IEA based on HPS3 (Hsa), Hps3 (Mmu)

Disease: Hermansky-Pudlak syndrome 3
A Hermasky-Pudlak syndrome that has material basis in homozygous or compound heterozygous mutation in the HPS3 gene on chromosome 3q24.
Identifier: DOID:0060541
Synonyms: HPS3; HPS3-RELATED DISORDERS
Parent terms: is a Hermansky-Pudlak syndrome
